Organism: Candida parapsilosis CDC317
Source: Gene Ontology annotations
Aspect: biological process
Evidence codes: IEA electronic annotation

Genes annotated directly: acts upstream of or within, IEA (7):
CCP1, CPAR2_110090, CPAR2_207780, CPAR2_603150, CPAR2_803850, GPX3, SVF1

Further genes annotated to more specific terms (18):
CPAR2_404840, CAP1, SOD2, CPAR2_402640, PTC6, OLE1, CPAR2_101980, GLR1, CPAR2_205130, TRR1, TRX1, CCS1, AHP2, CPAR2_103850, TRP99, YBP1, HOG1, NAM7

GO term: response to oxidative stress
Any process that results in a change in state or activity of a cell or an organism (in terms of movement, secretion, enzyme production, gene expression, etc.) as a result of oxidative stress, a state often resulting from exposure to high levels of reactive oxygen species, e.g. superoxide anions, hydrogen peroxide (H2O2), and hydroxyl radicals.
Identifier: GO:0006979
Parent terms: is a response to stress
Child terms with annotated genes: response to reactive oxygen species (9); cellular response to oxidative stress (19); regulation of mRNA stability involved in response to oxidative stress (1)
